DG(18:4(6Z,9Z,12Z,15Z)/18:2(9Z,12Z)/0:0)
Homo sapiens, Harmonizome dataset HMDB Metabolites of Enzymes

Link: http://www.hmdb.ca/metabolites/HMDB07335
Set type: metabolite
Association: protein-metabolite associations by manual literature curation
Measurement: association by literature curation

Genes (120):
STAC, PLPP3, LIPG, DGKA, PRKCD, PLCB3, RAF1, KSR2, PITPNM1, MOGAT1, PLCH1, DGAT2L6, CDC42BPG, UNC13B, AKAP13, PLCD3, PNLIP, PLEKHM3, MOGAT2, RASSF1, RASGRP2, PLEKHM1, PLCB1, LIPF, PLCG2,
AWAT2, PRKD3, DGKD, MYO9A, DGKZ, CIT, TRPC7, PRKCG, PRKD1, PNLIPRP2, AGK, RAPGEF2, RASSF5, ARHGEF2, RASGRP4, PLCB4, PLCG1, STAC3, DGKK, PLCH2, VAV3, PNPLA2, CDS2, CHN2, MYO9B,
KSR1, PRKCQ, PRKCH, PRKCE, GAL3ST1, PNPLA3, DAGLB, ROCK2, LPL, DGKE, DGAT1, RACGAP1, CHPT1, PLEKHM1P1, PRKCZ, TRPC3, TNS2, DEF8, RASGRP3, LIPC, ARHGAP29, PLCD4, ARAF, UNC13A, PNPLA4,
SGMS2, LIPE, BRAF, SGMS1, ARHGAP45, PRKCB, RASGRP1, PRKCA, DGKI, CDC42BPA, CDS1, PLCB2, PGS1, PNLIPRP3, UNC13C, DGKH, PDZD8, PRKCI, DGKB, PLCZ1, DGKQ, CDC42BPB, PRKD2, ARHGEF28, DAGLA,
STAC2, AWAT1, CHN1, DGAT2, CDIPT, MOGAT3, PLPP2, ROCK1, SNTG1, VAV1, VAV2, DGKG, PCYT1A, PLCE1, TRPC6, PNLIPRP1, PLCD1, CEL, GMIP, PLPP1
